Organism: Mus musculus
Source: singleCellBase
Tissue: Heart

Markers, PMID 31341279 (6):
- Hand1 (heart and neural crest derivatives expressed 1)
- Hand2 (heart and neural crest derivatives expressed 2)
- Mab21l2 (mab-21-like 2)
- Tbx18 (T-box18)
- Tcf21 (transcription factor 21)
- Wt1 (WT1 transcription factor)

Markers, PMID 32130914 (2):
Dmkn, Clu

Cell type: Epicardium cells, Heart
Papers: Single-cell analysis of cardiogenesis reveals basis for organ level developmental defects | Dynamic Interstitial Cell Responseduring Myocardial Infarction PredictsResilience to Rupture in Genetically Diverse Mouse
